GO term: eukaryotic translation initiation factor 3 complex, eIF3m
Species: Saccharomyces cerevisiae S288C
Database: Gene Ontology annotations
Description: An eukaryotic translation initiation factor 3 complex that contains the PCI-domain protein eIF3m.
Identifier: GO:0071541
Synonyms: eIF3m-containing eukaryotic translation initiation factor 3 complex
Parent terms: is a eukaryotic translation initiation factor 3 complex
Aspect: cellular component
Evidence codes: IBA biological aspect of ancestor

Genes annotated directly (2):
- RPG1 (translation initiation factor eIF3 core subunit a): part of, IBA
- TIF34 (translation initiation factor eIF3 subunit i): part of, IBA
